Organism: Mus musculus
Source: NCI-Nature Pathway Interaction Database, Enrichment Map gene sets
Note: members projected from human orthologs

Genes (3):
- Gpc1 (glypican 1)
- Gpc2 (glypican 2 cerebroglycan)
- Gpc3 (glypican 3)

Pathway: Glypican pathway
